Organism: Homo sapiens
Source: Harmonizome dataset DisGeNET Gene-Disease Associations
Set type: disease
Association: gene-disease associations curated from genetic association studies
Measurement: genetic association by data aggregation from genome-wide association and other genetic association studies

Genes (77):
- TBX21 (T-box transcription factor 21)
- CARD8 (caspase recruitment domain family member 8)
- ADIPOQ (adiponectin, C1Q and collagen domain containing)
- VDR (vitamin D receptor)
- CRH (corticotropin releasing hormone)
- TNF (tumor necrosis factor)
- IL10 (interleukin 10)
- CXCL9 (C-X-C motif chemokine ligand 9)
- TNFSF11 (TNF superfamily member 11)
- CXCL10 (C-X-C motif chemokine ligand 10)
- CCR6 (C-C motif chemokine receptor 6)
- NAT2 (N-acetyltransferase 2)
- VCAM1 (vascular cell adhesion molecule 1)
- DPP4 (dipeptidyl peptidase 4)
- FAP (fibroblast activation protein alpha)
- TNFSF13B (TNF superfamily member 13b)
- IL4R (interleukin 4 receptor)
- IL22 (interleukin 22)
- ACTB (actin beta)
- TLR3 (toll like receptor 3)
- IFNA13 (interferon alpha 13)
- HLA-DQA1 (major histocompatibility complex, class II, DQ alpha 1)
- IL2 (interleukin 2)
- HLA-G (major histocompatibility complex, class I, G)
- RORC (RAR related orphan receptor C)
- IL17A (interleukin 17A)
- HLA-DRB4 (major histocompatibility complex, class II, DR beta 4)
- TLR4 (toll like receptor 4)
- FOXC1 (forkhead box C1)
- IL4 (interleukin 4)
- CRP (C-reactive protein)
- ABCA4 (ATP binding cassette subfamily A member 4)
- HLA-DRB1 (major histocompatibility complex, class II, DR beta 1)
- RPSA (ribosomal protein SA)
- TNFRSF11A (TNF receptor superfamily member 11a)
- LEP (leptin)
- URI1 (URI1 prefoldin like chaperone)
- IFNA1 (interferon alpha 1)
- VEGFA (vascular endothelial growth factor A)
- CTLA4 (cytotoxic T-lymphocyte associated protein 4)
- VIM (vimentin)
- RBM45 (RNA binding motif protein 45)
- ESR1 (estrogen receptor 1)
- GNA12 (G protein subunit alpha 12)
- SFTPD (surfactant protein D)
- FLG (filaggrin)
- IFNG (interferon gamma)
- PADI4 (peptidyl arginine deiminase 4)
- DPEP1 (dipeptidase 1)
- CSF2 (colony stimulating factor 2)
- KLRB1 (killer cell lectin like receptor B1)
- MTX1 (metaxin 1)
- LGALS3 (galectin 3)
- ACR (acrosin)
- TNFRSF11B (TNF receptor superfamily member 11b)
- CRYGD (crystallin gamma D)
- TRAF1 (TNF receptor associated factor 1)
- ABCC6 (ATP binding cassette subfamily C member 6)
- TNFRSF1A (TNF receptor superfamily member 1A)
- TNFRSF13B (TNF receptor superfamily member 13B)
- MMP3 (matrix metallopeptidase 3)
- IL6 (interleukin 6)
- SOST (sclerostin)
- VIP (vasoactive intestinal peptide)
- IL21 (interleukin 21)
- CXCR3 (C-X-C motif chemokine receptor 3)
- GPI (glucose-6-phosphate isomerase)
- STAT3 (signal transducer and activator of transcription 3)
- IL9 (interleukin 9)
- IL21R (interleukin 21 receptor)
- GDE1 (glycerophosphodiester phosphodiesterase 1)
- TLR2 (toll like receptor 2)
- CCR5 (C-C motif chemokine receptor 5)
- PTPN22 (protein tyrosine phosphatase non-receptor type 22)
- IL2RB (interleukin 2 receptor subunit beta)
- PAK3 (p21 (RAC1) activated kinase 3)
- MMP9 (matrix metallopeptidase 9)

Gene set: Early Rheumatoid Arthritis
Link: https://www.disgenet.org/browser/0/1/0/C3899278
